# estradiol binding

Organism: Mus musculus
Source: Gene Ontology annotations
Aspect: molecular function
Evidence codes: IEA electronic annotation; ISO sequence orthology

Binding to estradiol.

Genes annotated directly (4):
- Atp5po (ATP synthase peripheral stalk subunit OSCP): enables, ISO; IEA
- Esr2 (estrogen receptor 2 (beta)): enables, ISO
- Gper1 (G protein-coupled estrogen receptor 1): enables, ISO
- Hsd17b1 (hydroxysteroid (17-beta) dehydrogenase 1): enables, IEA; ISO

Identifier: GO:1903924
Parent terms: is a steroid binding
